Relations of Homo sapiens ZNF583 in curated interaction databases, through Pathway Commons

ZNF583 interacts with APP (IntAct) [PMID 31413325, 35914814]; CUL3 (BioGRID) [PMID 35563538].